GO term: SCAR complex
Species: Danio rerio
Database: Gene Ontology annotations
Description: A pentameric complex that includes orthologues of human PIR121, Nap1, Abi, SCAR, and HSPC300 and regulates actin polymerization and/or depolymerization through small GTPase mediated signal transduction.
Identifier: GO:0031209
Synonyms: WAVE complex; WAVE regulatory complex
Parent terms: is a protein-containing complex; part of cytoplasm
Aspect: cellular component
Evidence codes: IBA biological aspect of ancestor; IEA electronic annotation

Genes annotated directly (2):
- abi3a (ABI family, member 3a): part of, IBA; IEA
- brk1 (BRICK1 subunit of SCAR/WAVE actin nucleating complex): part of, IEA; IBA

Genes annotated directly: part of, IBA (11):
- abi2a (abl interactor 2a)
- nckap1 (NCK-associated protein 1)
- wasf2 (WASP family member 2)
- wasf3a (WASP family member 3a)
- cyfip1 (cytoplasmic FMR1 interacting protein 1)
- abi2b (abl interactor 2b)
- abi3b (ABI family, member 3b)
- si:ch73-362m14.4 (si:ch73-362m14.4)
- abi1b (abl interactor 1b)
- abi1a (abl interactor 1a)
- zgc:109889 (zgc:109889)
